Organism: Homo sapiens
Source: Harmonizome dataset HMDB Metabolites of Enzymes
Set type: metabolite
Association: protein-metabolite associations by manual literature curation
Measurement: association by literature curation

Genes (16):
- ABCB1 (ATP binding cassette subfamily B member 1)
- CYP1A2 (cytochrome P450 family 1 subfamily A member 2)
- CYP2A6 (cytochrome P450 family 2 subfamily A member 6)
- CYP2B6 (cytochrome P450 family 2 subfamily B member 6)
- CYP2C18 (cytochrome P450 family 2 subfamily C member 18)
- CYP2C8 (cytochrome P450 family 2 subfamily C member 8)
- CYP2C9 (cytochrome P450 family 2 subfamily C member 9)
- CYP2D6 (cytochrome P450 family 2 subfamily D member 6 (gene/pseudogene))
- CYP3A4 (cytochrome P450 family 3 subfamily A member 4)
- CYP3A5 (cytochrome P450 family 3 subfamily A member 5)
- CYP3A7 (cytochrome P450 family 3 subfamily A member 7)
- EGFR (epidermal growth factor receptor)
- SCN10A (sodium voltage-gated channel alpha subunit 10)
- SCN5A (sodium voltage-gated channel alpha subunit 5)
- SCN9A (sodium voltage-gated channel alpha subunit 9)
- SLC22A5 (solute carrier family 22 member 5)

Gene set: Lidocaine
The monocarboxylic acid amide resulting from the formal condensation of N,N-diethylglycine with 2,6-dimethylaniline. (Chemical Entities of Biological Interest Ontology, CHEBI_6456)
Link: http://www.hmdb.ca/metabolites/HMDB14426
